GO term: autosome genomic imprinting
Species: Homo sapiens
Database: Gene Ontology annotations
Description: The establishment of epigenetic modifications (imprints) in autosomal (non-sexual) chromosomes during gametogenesis, and propagation of these imprints during the organism's life. Genomic imprinting leads to an asymmetry between the maternal and paternal alleles and differential expression of the corresponding alleles. This can happen through heterochromatin formation or differential chromatin loop formation.
Identifier: GO:0141068
Synonyms: autosomal genomic imprinting; genomic imprinting of autosomal genes
Parent terms: is a genomic imprinting
Aspect: biological process
Evidence codes: IMP mutant phenotype

Genes annotated directly (1):
- ZFP57 (ZFP57 zinc finger protein): involved in, IMP PMID:18622393
